Compound: UNII-CXY7B3Q98Z
Species: Homo sapiens
Database: DSigDB
Evidence: text mining of abstracts

Genes named with it (195):
- CBL: PMID 23871901, 23384540, 24417197, 19962446, 22252247, 23611928
- SOST (sclerostin): PMID 21812027, 25035826, 23389587, 23429230, 23823821, 23710175
- MPO: PMID 20416920, 20469644, 24191557, 20230031, 20172683, 21242819
- TAOK1: PMID 23474441, 22500399, 20538789, 21369700, 23281043, 21564348
- FOXL2 (forkhead box L2): PMID 21889601, 19917286, 23018182, 21389341, 23810756, 22777679
- GCK: PMID 24381428, 22763628, 22441310, 23612791, 24796931, 20016365
- ALB: PMID 19954961, 21451925, 22832533, 24283172, 20593127, 20593127
- CDT1: PMID 22284221, 24256504, 23856539, 24831777, 20691694, 20222841
- MMP2: PMID 21767538, 19861308, 21664947, 20881024, 21248144, 21248144
- IGF1R (insulin like growth factor 1 receptor): PMID 21287577, 24532107, 21325062, 21138602, 21769864, 22799881
- PALS2: PMID 22844453, 22807097, 19917286, 20351197, 22982060, 22431515
- LEPR (leptin receptor): PMID 23153703, 20032210, 20362510, 20549137, 22522024, 24760864
- HBB: PMID 23656384, 22528584, 22413833, 24591818, 21422847, 22616653
- TLR4: PMID 22497984, 22497984, 20654686, 20654686, 22771338, 21518785
- ELF3 (E74 like ETS transcription factor 3): PMID 20504097, 22530644, 22958786, 23884942, 21803156, 21708067
- TYRP1: PMID 24627670, 24025226, 20173014, 23036487, 23752602, 22804862
- RASGRF1: PMID 21883619, 20147731, 20092935, 24956388, 22848710, 22511581
- IGFBP1: PMID 19841861, 19841861, 20797347, 23666962, 22206682, 20483549
- FSHR: PMID 20467586, 21134435, 23562944, 23856539, 23270918, 24285717
- PARP2: PMID 23493398, 23493398, 24062568, 24062568, 24516177, 24516177
- CYSLTR2: PMID 22143579, 21303948, 23597597, 19912997, 20211987, 20386756
- TNFSF11: PMID 24337478, 24161996, 20864645, 20864645, 23710175, 21050847
- ROCK1: PMID 20118412, 20398005, 20615453, 21766220, 22036861, 20176077
- ABCC2: PMID 23017271, 20124397, 22766462, 22766462, 21511945, 23209816
- IL10 (interleukin 10): PMID 22507741, 23733877, 20383177, 24523574, 22032897, 20403194
- HLP: PMID 21810968, 20515961, 24690092, 23064958, 24328103, 20212268
- PGRMC1: PMID 23653459, 21115115, 21532513, 21532513, 22147012, 23615641
- FST: PMID 21791180, 22285243, 21846490, 22384541, 23536570, 21723308
- PTK2B: PMID 24662727, 22771860, 20351197, 20101232, 20114038, 21272573
- GREB1: PMID 21784129, 24212942, 20421946, 20674540, 23378065, 20124184
- NSG1 (neuronal vesicle trafficking associated 1): PMID 23939785, 22678724, 24674939, 23568502, 22179484, 24044516
- COMT: PMID 21471363, 22100850, 23937688, 20032209, 22009725, 22831878
- KRT6B: PMID 23619185, 21029591, 22208758, 22516319, 21664404, 19897428
- CYGB: PMID 21692601, 22128891, 20153344, 24794342, 24813673, 20570371
- NFKB2: PMID 23922038, 23302510, 20653751, 22188448, 20538789, 19745773
- HSD17B1: PMID 22874432, 23703108, 22969138, 20093485, 21129770, 23540283
- HTR4: PMID 25076753, 23025046, 23025046, 23395768, 22265196, 22233732
- POMC: PMID 23856065, 21123962, 23573255, 20504303, 23305762, 21621331
- STAR: PMID 22373495, 23805516, 19890895, 20359328, 23810756, 22414914
- CYP11A1: PMID 22842198, 19926940, 20619276, 23376530, 24580824, 21232584
- PLXNA3: PMID 20663793, 22849709, 22295031, 23633427, 24163820, 23977132
- TCP1: PMID 24532107, 20496728, 20428990, 21110174, 23171170, 20490690
- MTOR: PMID 24245980, 20530877, 21362200, 22160773, 21209013, 24611062
- OXTR: PMID 20580660, 23966904, 23927378, 24103485, 19596020, 23748180
- PTGS1: PMID 20334988, 24481966, 21705055, 22572995, 22572995, 22301800
- PPARG: PMID 22495671, 24758741, 20484157, 22170753, 21513798, 19924815
- PCNA: PMID 23529937, 20025628, 23288143, 23588792, 19897428, 20615453
- BTF3P11: PMID 21903971, 24183047, 21159522, 23710175, 23710175, 23553865
- CYP2C8: PMID 22887836, 20683028, 20683028, 23338998, 21320576, 22178793
- CXCL12: PMID 20869048, 20869048, 23193972, 20720261, 20020198, 23192056
- INSR: PMID 21301931, 25101056, 20825050, 22796157, 24097198, 19953342
- ACKR5: PMID 24655552, 19933497, 19933497, 21767963, 24581515, 24581515
- EGFR: PMID 24419497, 21552145, 20969598, 22245120, 22245120, 20530431
- IL27: PMID 23393007, 24253487, 23523188, 24486244, 24185279, 24185279
- BBS9: PMID 21389076, 20105525, 24607124, 24669708, 21874760, 20213308
- RNASEH2A: PMID 21285458, 22083216, 20209442, 20145118, 19920132, 23213242
- NR3C2: PMID 23238103, 24492487, 20654577, 22364709, 23739217, 21854125
- COX8C: PMID 19719551, 20207427, 20521385, 20842631, 20133455, 21132813
- PPT1: PMID 23608737, 23754308, 20136693, 22141435, 21881567, 21843346
- HMOX1: PMID 24659985, 24659985, 20502695, 21464939, 23215791, 23215791
- EDN1: PMID 18829137, 21824440, 21824440, 20237589, 20002606, 20002606
- IL6: PMID 21075400, 21203888, 21203888, 20557302, 21046223, 23612791
- SIL1: PMID 24503929, 20079740, 22423144, 19880786, 23807524, 23072616
- GGH: PMID 21618141, 21551954, 21242654, 22460469, 22380007, 22206682
- NR5A2: PMID 21134435, 24049743, 22197207, 22301800, 21273442, 21273442
- GHRH: PMID 21467302, 21613353, 19858315, 23397510, 21269363, 22990092
- SHBG: PMID 19436934, 21723429, 20096034, 22421268, 20696100, 20061331
- AURKB: PMID 20657404, 23449330, 20621185, 20233295, 22285771, 21997247
- SST: PMID 21242654, 22785510, 24114435, 20875674, 19858315, 23485864
- AGRP: PMID 21519843, 23182785, 21133851, 20607005, 23955685, 23373017
- EREG: PMID 19720131, 20237133, 23746380, 20573204, 20116372, 20601066
- BRCA1: PMID 22488153, 23271408, 24442642, 20028858, 24223121, 24140203
- ERBB2: PMID 22002565, 21617713, 20020198, 23737486, 20533549, 21138602
- SRSF1: PMID 22972752, 21444817, 24395795, 22414805, 23825704, 23516016
- CYP17A1 (cytochrome P450 family 17 subfamily A member 1): PMID 23131501, 22952145, 22952145, 22874432, 19926940, 21683476
- TRAPPC9: PMID 22988519, 20861276, 20334707, 24492857, 23877121, 20308531
- HMX3: PMID 23436000, 23436000, 19526339, 20807815, 20380832, 23433587
- TSC1: PMID 23474441, 20008439, 22147940, 23928990, 20354353, 20301197
- TP53: PMID 23474441, 22100717, 21051157, 21617713, 22319579, 21971687
- CDH2: PMID 22406420, 20547842, 22313325, 23320930, 23670055, 20101232
- POLD4 (DNA polymerase delta 4, accessory subunit): PMID 21262190, 19960539, 22345431, 22609851, 21300662, 20488946
- AHR: PMID 20466593, 23928317, 20176079, 23548098, 23548098, 22345291
- SERPINB2: PMID 21926929, 23826780, 20838740, 19370415, 19370415, 23615294
- APP: PMID 20563761, 23971990, 20493928, 20493928, 20493928, 20538057
- MAPK3 (mitogen-activated protein kinase 3): PMID 19786068, 24662727, 23070726, 23414458, 24432690, 22245120
- MERTK: PMID 21138734, 22828404, 24680884, 20696528, 24445074, 22654797
- SLC6A3: PMID 20573723, 20345753, 20456608, 21704130, 21190418, 20600351
- VEGFA: PMID 24107653, 20093283, 21416715, 20140899, 22948762, 21315340
- SETD2: PMID 24406130, 22104699, 23581407, 22816610, 22609851, 23211559
- SOX9: PMID 23504922, 23926283, 23433069, 21389341, 20153744, 24805131
- ATP8A2: PMID 20159012, 21793040, 24316475, 19861973, 20381887, 21034808
- LEP: PMID 19577385, 22197627, 22192683, 22203581, 23853617, 24287038
- CA3: PMID 23631676, 23874990, 19847162, 19650122, 22305144, 22004264
- ESR2: PMID 19913605, 22410343, 21196248, 20542259, 20462399, 20047727
- MTR: PMID 24315835, 22212983, 23498776, 20855882, 23826018, 20393839
- SLC2A4 (solute carrier family 2 member 4): PMID 23104419, 23419687, 21773965, 24043574, 19462258, 22431334
- PR@: PMID 22002565, 22827217, 23994211, 24307166, 20535930, 23485817
- IGF1: PMID 20798664, 22115815, 24275180, 20379950, 20379950, 20406781
- HTT: PMID 21130792, 21130792, 20097678, 22692335, 21316367, 21316367
- CEACAM1: PMID 22104026, 20009959, 20393370, 20036346, 23147421, 20214440
- TCOF1: PMID 21486373, 22954679, 22954679, 24472817, 21369700, 24504042
- CGB5: PMID 21269881, 22798632, 23236668, 20864411, 19864343, 23462389
- IL1B: PMID 20070862, 20070862, 20864645, 19948157, 22572995, 22572995
- DDR2: PMID 22155424, 21540046, 19786610, 20002226, 20384471, 20039972
- HSD11B1: PMID 23272537, 24988346, 24086849, 20097286, 22766718, 23808354
- GCH1: PMID 20381508, 19638280, 22999823, 21951066, 21714815, 20583901
- SYP: PMID 22750586, 19847162, 20447382, 20843342, 21219484, 22691461
- SCN5A: PMID 22136508, 23194136, 23047904, 24966506, 20158986, 22752608
- LNPEP: PMID 24995144, 20067410, 20962049, 23664861, 22565808, 22174920
- CAV3: PMID 22162638, 20610538, 22336460, 22336460, 20233295, 21354436
- KISS1R: PMID 24056307, 21325050, 20109523, 21239443, 20222841, 21303948
- BCL2: PMID 20394757, 20173041, 23733877, 21469974, 21741397, 19796866
- BDNF-AS: PMID 21543608, 23376487, 22952738, 20843342, 24361909, 24650733
- DDT: PMID 20429633, 20600039, 23333615, 24838923, 20436506, 21420147
- RUNX2: PMID 23974864, 23186169, 21130420, 22147940, 24530448, 22036861
- KDR: PMID 22170753, 19924815, 20530092, 24838692, 23291451, 20732395
- DAND5 (DAN domain BMP antagonist family member 5): PMID 23338998, 20301197, 20200160, 23845903, 20404318, 24846172
- PTEN: PMID 23313114, 20956939, 20198337, 23669345, 21362200, 22306264
- BRD2 (bromodomain containing 2): PMID 20546885, 23102845, 24268017, 21550853, 23233291, 23756042
- SULT2A1: PMID 21852391, 21778688, 22544608, 24882158, 20231367, 21107589
- ADCY8: PMID 20032209, 23415902, 20378682, 22015551, 25038866, 24877623
- PNPLA3: PMID 23071783, 22391295, 23429067, 21547847, 20047754, 21972480
- GYPE: PMID 20089735, 21030469, 23449330, 20620155, 20620155, 19392666
- CROT: PMID 20031237, 23959441, 19299018, 21720030, 21720030, 20429582
- TAC3 (tachykinin precursor 3): PMID 22989631, 22691459, 22691459, 24170109, 24170109, 20019126
- IL2: PMID 24288743, 24082463, 23737486, 20070823, 20148807, 20148807
- IFNG: PMID 20484740, 20055789, 20200994, 23317804, 23317804, 20505765
- HSD11B2 (hydroxysteroid 11-beta dehydrogenase 2): PMID 21879473, 22388882, 20654577, 21337522, 20728435, 23137853
- TUBE1: PMID 20426250, 20347392, 22451060, 21459581, 24612124, 22776819
- AGT: PMID 21666031, 21528478, 22009728, 24627754, 21178362, 20203089
- CFB: PMID 20214184, 20227527, 20737945, 21061753, 21040564, 23790355
- NR4A1: PMID 21255630, 20685325, 23613476, 22683664, 23748180, 24149917
- NR5A1: PMID 22689696, 20056824, 22807097, 19917286, 23096908, 21123812
- PGR: PMID 21458163, 20375184, 20702577, 22360924, 20800064, 22083231
- KISS1: PMID 22458373, 22989631, 20002963, 23407940, 22315444, 22166978
- F9: PMID 22154245, 20640484, 24081194, 24378976, 19719551, 22432811
- CASP3: PMID 20797353, 19621276, 21093516, 23522430, 21478451, 21601985
- ABCB11: PMID 23017271, 23017271, 22096226, 23209816, 23209816, 21865596
- CDCA7L: PMID 21376052, 23054331, 22429997, 23218519, 23160314, 21385510
- OPTN: PMID 20696528, 22654797, 21461560, 22190616, 20722973, 22932481
- STAT3: PMID 20032210, 22771860, 23825704, 23884942, 21325051, 21895407
- IL3: PMID 22885556, 19920132, 19920132, 21366976, 23813589, 22777679
- VIM: PMID 21915674, 20044777, 20237167, 20503393, 22122071, 21658244
- LDHA: PMID 21965546, 19812941, 24363669, 23612651, 21893609, 22174920
- CPP: PMID 23841518, 21629198, 23746126, 22845185, 21798557, 22645436
- CYP2B6: PMID 23270918, 22578533, 23376530, 24892730, 22185650, 23000034
- IRF6: PMID 23036617, 23348027, 20351193, 21722643, 23313561, 21995525
- PTH: PMID 21812027, 23147421, 19923391, 19436940, 23385479, 20826834
- CASP9: PMID 21782150, 20803709, 21837431, 24596382, 20732853, 22810004
- PPIG: PMID 22277094, 20462226, 21219883, 20064870, 24161885, 23540392
- EGF: PMID 24419497, 22477337, 24162805, 20726112, 23270918, 23713252
- PRL: PMID 24745779, 22105774, 20211486, 20176719, 23619348, 22460469
- INS: PMID 20109477, 23041221, 22325927, 20483549, 20403131, 21732049
- AFP: PMID 20109458, 20456606, 24148436, 20609214, 22720075, 22720075
- TACR2 (tachykinin receptor 2): PMID 21521749, 21464994, 23415902, 20720261, 20020198, 19955180
- NR3C1: PMID 24075831, 20381466, 23280517, 21398497, 22189798, 24995434
- MMP9: PMID 19957338, 21664947, 20683765, 21747213, 21849085, 24222765
- RHO: PMID 20019375, 20238484, 23554624, 20546720, 23028769, 20382160
- AGPAT1: PMID 23012390, 20131256, 21540287, 23545157, 21326105, 21673097
- GPX1: PMID 20632091, 23285705, 23877849, 20388554, 21684133, 21684133
- ESR1 (estrogen receptor 1): PMID 19846508, 21365764, 21664255, 20549642, 21140152, 22428062
- RETN: PMID 21239528, 23680257, 21315524, 22999785, 21495802, 22628336
- PSEN2: PMID 21984853, 24212942, 24947674, 21203528, 23070546, 20124184
- AKR1B1: PMID 24348454, 20856876, 20619266, 20197080, 20444943, 23907449
- BEST1: PMID 21723429, 20116372, 19653814, 19859644, 22657566, 23633197
- CYREN: PMID 22266175, 21471363, 23661294, 24800986, 19570613, 24066661
- CYCS: PMID 20379612, 19751829, 20381450, 20451590, 24291358, 23513474
- PRLR: PMID 19757130, 21606321, 23529757, 23529757, 19304288, 21777304
- TM7SF2: PMID 19786610, 19786610, 20937382, 20937382, 19962446, 19962446
- GFAP: PMID 23515288, 20362573, 23318880, 21114897, 21509460, 21683086
- ICAM1: PMID 22465119, 23095497, 21242819, 21242819, 21726612, 20632462
- NCOA3: PMID 19934375, 21228553, 20947335, 21513798, 20060879, 22647578
- SLC25A20: PMID 21285311, 24059981, 21327437, 21543608, 21559514, 24779550
- ISYNA1: PMID 21691090, 20559769, 23221424, 19948157, 21439382, 24011132
- CD4: PMID 21975535, 20814751, 25071722, 24626806, 24978212, 20530431
- SLC7A1: PMID 20552394, 24738017, 20469644, 22530644, 22607135, 23522696
- PRDX2 (peroxiredoxin 2): PMID 23619348, 23619348, 23415902, 24756570, 21586561, 21586561
- PITX1: PMID 22056216, 20443014, 21868451, 22241543, 21129941, 21547513
- CASP8: PMID 23307628, 20803709, 21837431, 21364316, 20732853, 23530988
- HSD3B1: PMID 24700587, 19926940, 19794152, 23168084, 23680257, 24398026
- MYC: PMID 20379950, 23145106, 19755138, 19805454, 21445275, 19882681
- TFF1: PMID 19935720, 20421946, 23378065, 20124184, 25048202, 21830120
- STS: PMID 21720030, 21683476, 21952234, 21441545, 20682005, 21273638
- NONO: PMID 20403131, 22673226, 24916957, 22516319, 20298751, 24028332
- CSH1: PMID 24605629, 23282041, 20494331, 21705055, 21705055, 20101232
- ARSH: PMID 20204307, 20370689, 21273638, 23476785, 20172961, 19537920
- CSN2 (casein beta): PMID 20593127, 19757130, 20449534, 21787449, 23859609, 23925648
- LIF: PMID 24585397, 23719926, 23813589, 21610156, 22306264, 24018874
- IGFBP3: PMID 19841861, 24899777, 21735688, 21721462, 20406781, 21761353
- NGF: PMID 22560003, 24811779, 22197602, 22328164, 20025015, 23725580
- ABCA1: PMID 19861308, 20578216, 20947540, 24676858, 20479872, 23095497
- CSF2: PMID 21326603, 20875674, 24898803, 24898803, 22244748, 19880499
- F3: PMID 19719551, 20371969, 24072461, 24917917, 24731011, 21999365
- TNF: PMID 22106821, 20351193, 24075772, 20383177, 21210839, 22577092
- EPHB2: PMID 20145710, 20399245, 22989860, 20212170, 23414458, 22999489
